Organism: Bos taurus
Source: Gene Ontology annotations
Aspect: molecular function
Evidence codes: IEA electronic annotation; ISS sequence or structural similarity

Genes annotated directly (1):
- DDC: enables, ISS; IEA

GO term: 5-hydroxy-L-tryptophan decarboxylase activity
Catalysis of the reaction: 5-hydroxy-L-tryptophan + H+ = CO2 + serotonin.
Identifier: GO:0036467
Parent terms: is a aromatic-L-amino-acid decarboxylase activity
